GO term: siderophore-iron import into cell
Species: Aspergillus nidulans FGSC A4
Database: Gene Ontology annotations
Description: A process in which iron (Fe3+) is solubilized by ferric iron-specific chelators, known as siderophores is imported into the cell by transmembrane transport or endocytosis.
Identifier: GO:0033214
Synonyms: iron assimilation by chelation and transport
Parent terms: is a import into cell; is a siderophore-dependent iron import pathway; is a iron coordination entity transport
Child terms with annotated genes: ferric triacetylfusarinine C import into cell (1)
Aspect: biological process
Evidence codes: IBA biological aspect of ancestor; IEA electronic annotation

Genes annotated directly (1):
- sit1 (putative siderochrome-iron transporter Sit1): involved in, IEA

Genes annotated directly: involved in, IBA (4):
- ANIA_10893 (uncharacterized protein)
- mirC (siderophore transporter mirC)
- mirA
- ANIA_08499 (putative siderochrome-iron transporter)

Further genes annotated to more specific terms (1):
mirB
